Relations of Homo sapiens DCST1 in curated interaction databases, through Pathway Commons

DCST1 interacts with ABCB9 (BioGRID) [PMID 33961781]; ADCY3 (BioGRID) [PMID 33961781]; ARL10 (BioGRID) [PMID 33961781]; BTN2A2 (BioGRID) [PMID 33961781]; CUL4A (IntAct/BioGRID) [PMID 21145461]; DDX39A (BioGRID) [PMID 32393512]; HERC3 (BioGRID) [PMID 33961781]; IFNAR2 (BioGRID) [PMID 35794827]; KCNG1 (BioGRID) [PMID 33961781]; KCNT2 (BioGRID) [PMID 33961781]; MOSPD2 (BioGRID) [PMID 33961781]; NEDD1 (BioGRID) [PMID 23443559]; PIGQ (BioGRID) [PMID 33961781]; PPP1R15B (BioGRID) [PMID 33961781]; PRKN (BioGRID) [PMID 35256949]; SARAF (BioGRID) [PMID 33961781]; SNX14 (BioGRID) [PMID 33961781]; STAT2 (IntAct/BioGRID) [PMID 27782195]; TP53 (BioGRID) [PMID 27249653].